damaged DNA binding
Sus scrofa, Gene Ontology annotations

Binding to damaged DNA.

Identifier: GO:0003684
Parent terms: is a DNA binding
Child terms with annotated genes: oxidized DNA binding (8); DNA-(abasic site) binding (2); single-strand break-containing DNA binding (3)
Aspect: molecular function
Evidence codes: IBA biological aspect of ancestor; IEA electronic annotation

Genes annotated directly (4):
- CUL4B (cullin 4B): contributes to, IEA
- DDB2 (damage specific DNA binding protein 2): contributes to, IBA; IEA | enables, IEA
- ERCC1 (ERCC excision repair 1, endonuclease non-catalytic subunit): enables, IEA; IBA
- XPA (XPA, DNA damage recognition and repair factor): enables, IEA; IBA

Genes annotated directly: enables, IEA (32):
A0A5G2QS04, APEX1, APTX, CREBBP, CRY2, EP300, H2AX, HMGB2, MSH2, MSH6, NEIL1, NEIL2, NEIL3, OGG1, PARP1, PARP2, POLD1, POLH, POLI, POLK, RAD23A, RAD23B, REV1, SDE2, SIRT6,
TP53BP1, TP63, UNG, XPC, XRCC1, XRCC5, XRCC6

Genes annotated directly: enables, IBA; IEA (5):
BRCA1, ERCC4, RBBP8, RPA1, RPA3

Genes annotated directly: enables, IBA (5):
- DCLRE1A (DNA cross-link repair 1A)
- DCLRE1B (DNA cross-link repair 1B)
- DCLRE1C (DNA cross-link repair 1C)
- ERCC2 (ERCC excision repair 2, TFIIH core complex helicase subunit)
- SMC6 (structural maintenance of chromosomes 6)

Further genes annotated to more specific terms (6):
BLM, HMCES, MUTYH, POT1, RECQL4, WRN
